# actin nucleation

Organism: Xenopus laevis
Source: Gene Ontology annotations
Aspect: biological process
Evidence codes: IEA electronic annotation

The initial step in the formation of an actin filament, in which actin monomers combine to form a new filament. Nucleation is slow relative to the subsequent addition of more monomers to extend the filament.

Genes annotated directly: acts upstream of or within, IEA (5):
- spire2.L (spire-type actin nucleation factor 2 L homeolog)
- spire2.S (spire-type actin nucleation factor 2 S homeolog)
- spire1.S (spire-type actin nucleation factor 1 S homeolog)
- spire1.L (spire-type actin nucleation factor 1 L homeolog)
- fmn1.L (formin 1 L homeolog)

Further genes annotated to more specific terms (10):
- arpc1a.S (actin related protein 2/3 complex subunit 1A S homeolog)
- arpc1b.L (actin related protein 2/3 complex subunit 1B L homeolog)
- arpc1b.S (actin related protein 2/3 complex subunit 1B S homeolog)
- arpc2.L (actin related protein 2/3 complex subunit 2 L homeolog)
- arpc3.L (actin related protein 2/3 complex subunit 3 L homeolog)
- arpc3.S (actin related protein 2/3 complex subunit 3 S homeolog)
- arpc5.L (actin related protein 2/3 complex subunit 5 L homeolog)
- arpc5l.L (actin related protein 2/3 complex subunit 5-like L homeolog)
- arpc5l.S (actin related protein 2/3 complex subunit 5-like S homeolog)
- washc1.L (WASH complex subunit 1 L homeolog)

Identifier: GO:0045010
Synonyms: actin filament nucleation
Parent terms: is a actin filament organization
Child terms with annotated genes: Arp2/3 complex-mediated actin nucleation (10)
